Gene list: spondylitis
Species: Homo sapiens
Database: Harmonizome dataset DISEASES Text-mining Gene-Disease Association Evidence Scores
Set type: disease
Association: gene-disease associations from automated text-mining of biomedical literature
Measurement: association by text-mining

Genes (45):
MRAP CRP ACAN TNFRSF1B ERAP1 CREG1 DYNLT1 EDIL3 ANO6 EMC3 HIP1R ERAP2 HLA-C CEACAM8 ANTXR2 PHB2 HAPLN1 IL23R VCAN IGBP1 MATN1 SFTPA1 TNF COL6A1 SOST
CARD9 TNFRSF4 HLA-A IL1R2 MICA CD4 SCG5 YME1L1 SMUG1 MICB SUCLG2 CXCL1 NELFCD TP73 HGD MCRIP2 CD79A CCL8 TCHH ADAMTS5
